Organism: Gallus gallus
Source: Gene Ontology annotations
Aspect: biological process
Evidence codes: IEA electronic annotation

Genes annotated directly (1):
- MAPK15 (mitogen-activated protein kinase 15): involved in, IEA

GO term: positive regulation of metaphase/anaphase transition of meiosis I
Any process that activates or increases the frequency, rate or extent of metaphase/anaphase transition of meiosis I.
Identifier: GO:1905188
Synonyms: positive regulation of meiosis I metaphase/anaphase transition
Parent terms: is a positive regulation of metaphase/anaphase transition of meiotic cell cycle; is a regulation of metaphase/anaphase transition of meiosis I
Regulates: positively regulates metaphase/anaphase transition of meiosis I
